Organism: Candida albicans SC5314
Source: Candida Genome Database phenotype annotations

Genes whose perturbation gives this phenotype (2):
- PMT6 (dolichyl-phosphate-mannose-protein mannosyltransferase): null, homozygous diploid, classical genetics PMID:10809683
- PMT1 (dolichyl-phosphate-mannose-protein mannosyltransferase): null, homozygous diploid, classical genetics PMID:9694829; null, heterozygous diploid, classical genetics PMID:9694829

Phenotype: resistance to chemicals: normal (fluphenazine)
Parent terms: is a resistance to chemicals: normal
